phytosphingosine biosynthetic process
Rattus norvegicus, Gene Ontology annotations

The chemical reactions and pathways resulting in the formation of phytosphingosine, (2S,3S,4R)-2-aminooctadecane-1,3,4-triol.

Identifier: GO:0071602
Synonyms: phytosphingosine anabolism; phytosphingosine biosynthesis; phytosphingosine formation; phytosphingosine synthesis
Parent terms: is a phytosphingosine metabolic process; is a polyol biosynthetic process; is a sphingoid biosynthetic process
Aspect: biological process
Evidence codes: IBA biological aspect of ancestor; IEA electronic annotation; ISO sequence orthology

Genes annotated directly (1):
- Acer3 (alkaline ceramidase 3): involved in, IBA; IEA; ISO
